Organism: Canis lupus familiaris
Source: Gene Ontology annotations
Aspect: biological process
Evidence codes: IEA electronic annotation

Genes annotated directly (1):
- GATA4 (GATA binding protein 4): involved in, IEA

GO term: atrial septum secundum morphogenesis
The process in which anatomical structure of an atrial septum secundum is generated and organized.
Identifier: GO:0003290
Parent terms: is a atrial septum morphogenesis; part of septum secundum development
